Organism: Homo sapiens
Source: Gene Ontology annotations
Aspect: molecular function
Evidence codes: IBA biological aspect of ancestor

Genes annotated directly (1):
- CMPK2 (cytidine/uridine monophosphate kinase 2): enables, IBA

Further genes annotated to more specific terms (7):
- AK1 (adenylate kinase 1)
- AK4 (adenylate kinase 4)
- AK7 (adenylate kinase 7)
- AK8 (adenylate kinase 8)
- AK9 (adenylate kinase 9)
- CMPK1 (cytidine/uridine monophosphate kinase 1)
- DTYMK (deoxythymidylate kinase)

GO term: deoxynucleoside phosphate kinase activity, ATP as phosphate donor
Catalysis of the reaction: a 2'-deoxyribonucleoside 5'-phosphate + ATP = a 2'-deoxyribonucleoside 5'-diphosphate + ADP.
Identifier: GO:0047507
Parent terms: is a phosphotransferase activity, phosphate group as acceptor; is a nucleobase-containing compound kinase activity
Child terms with annotated genes: dTMP kinase activity (2); dCMP kinase activity (6); dAMP kinase activity (3); dUMP kinase activity (1)
